# MCF7 Secretory Unclassified 30609389

Organism: Homo sapiens
Source: Enrichr library SubCell BarCode
Set type: proteins located in a subcellular compartment
Resource: http://www.subcellbarcode.org/

Genes (1808):
ADGRE2, TTC13, CTSV, CD109, PLXNA2, RGS19, MRPL34, SLC1A1, AGRN, FKBP8, CLGN, DDRGK1, GBP5, BSG, SLC7A2, SLC66A3, PLEKHH3, HSPA13, ULBP3, GPX8, USP33, TXNDC16, MMP16, DNAJB14, MARK2,
SPINT1, ST14, TMEM120A, ENTPD8, MARHC6, MRPL35, ADAM23, DYNC2I1, BAIAP2, DCBLD1, SPRY1, LEMD2, P4HTM, HTATIP2, ADGRV1, DOCK11, CYB5D2, TMEM38B, METTL17, MRPL57, APOM, PGRMC2, RAB31, LIN7C, MPZL1,
TSPAN14, FZD1, GPR180, MRPL17, PLPP2, SERINC5, ALG3, EPHB2, BCL2L12, PIGU, SMPD4, PIGV, HHAT, SPTLC2, SQLE, ADGRL1, MANBAL, TMPRSS13, ARL4C, DNASE1L1, C19orf25, RHOBTB2, SELENOI, TCTN2, PTPN21,
CREG1, RPUSD4, FZD3, JUP, SMIM19, LAMB2, ADCY3, FNDC3B, NOTCH2, TM2D3, ATL3, PEX16, LDAH, TMEM120B, MFAP3, TMX2, TMEM230, SLC41A2, GDAP2, EGFL7, ARSD, NRP2, SLC1A5, COL12A1, CD81,
JAK2, ACSL4, SNAP47, GUCD1, PIGM, KRAS, PCDHB2, FAM171A2, ASTN2, SLCO4A1, GK5, PIGW, GNL3L, IL17RC, UHMK1, SELENON, SLCO3A1, SEBOX, MRPL21, SLC35E4, MRPL48, CCSER1, MRPL24, MRPL38, TGFB2,
IL1RAP, TMEM131L, CADM4, NCSTN, ZFYVE27, MYO1B, TMEM9, GNG5, RAB35, CDK5RAP3, STRA6, IP6K1, TNFRSF1A, CERCAM, IFI6, SMIM14, AKNA, TMEM205, ATP8B2, NECTIN2, RFT1, ASPNAT, KCNJ8, MRPL20, MRPL1,
KIAA1671, PRXL2C, ULBP1, DBN1, ITGA2, A2ML1, PPP1R9A, TECR, GHDC, MRM1, MAL2, TYW1, NCLN, ADGRL2, YIF1B, SLC37A4, MOGS, EMC1, KIDINS220, SNX25, RAP1A, CYP2U1, PLEKHG3, LTBP3, TBC1D10A,
CEP295, TMEM51, GUSB, ICOSLG, RUSF1, PLA2G10, CRISPLD2, TMTC2, PAFAH2, USP54, UBE4A, ZNF211, SLC19A1, PPFIBP1, TYRO3, PLPP1, RAB5A, PORCN, SEMA4B, CGRRF1, SPIRE1, PVR, ATP8B1, WDR20, ITGB4,
COL5A1, INPP5K, SLC35E1, ITGB6, SLC6A6, PPP1R9B, RPN2, CEACAM6, TSPAN13, SACM1L, TM7SF2, PTGER4, RBM43, PLOD3, CTSA, EOGT, PHTF1, YES1, STT3B, SLC5A6, STOX1, ARSK, MMP17, FKBP11, TMEM43,
ALG2, SCARA3, SLC24A3, SPTLC1, CRACR2A, ADAM22, TIAM1, SOAT1, TMEM33, FGFR1, TTC17, ABCA1, CLDN12, B4GALT7, CLMN, SLC16A3, GLIPR2, MRPL37, SPTSSB, OSBPL11, MBOAT7, FZD8, SLC4A11, RNF5, RAB12,
CYB5B, LYPD1, GPRC5B, RELL1, ADAM17, STXBP3, TEX264, ANKLE2, PIGS, DEGS1, SGCB, TAOK2, FGFR2, MRPS28, CKAP4, FITM2, DNAJB6, NUDT7, ACVR1, PPP1R3F, SPRED1, EPHA2, TSPAN1, PRNP, ELOVL6,
MCFD2, FIBCD1, RAB27B, EMC2, CYP2J2, NSDHL, CD276, HACD1, LIPH, NEK2, STX4, DNAJC16, MTDH, KIAA0040, LRRC15, TNFRSF10C, YPEL3, SDR16C5, AMIGO3, RHOU, SLC12A6, SHISA2, GXYLT1, SLC1A4, AP2A1,
CEP164, LBR, HYCC2, NCAM2, ATP5MC1, LCLAT1, FAM219B, PIGC, C2CD2L, SPAG4, UPK2, SLC46A3, CNST, KCNJ11, ULBP2, SLC35B1, AGA, STIM2, MPDZ, SERPINE2, LYSMD3, NCKAP5, VWA1, ARVCF, CLDND1,
ZDHHC18, PCDHGA2, LRP3, SLC6A8, KCNJ3, SEC61B, GPC1, UBXN4, REEP1, GPAT4, PCDHB8, NPTXR, MXRA7, CC2D2A, S1PR2, VMA12, GOLGA7B, SFI1, AGR3, LACTB, OLFM1, CLPTM1L, EMB, C2CD2, EMD,
GCC2, NECTIN3, TBC1D20, HYAL2, TMEM54, RAB27A, ALDH3A2, TXNDC15, UVSSA, PEX2, PTGES, RHOD, PLP2, EPB41L4A, TMCC1, TMEM138, SLC23A2, APOL2, TIMP2, MRPL28, TMT1A, ABHD15, SLC3A2, MAGT1, RNF185,
AMOTL1, SDC4, CEP68, SLC39A13, BCAP29, MYO1C, ATP1A3, CCDC134, MRPS26, FGFR3, NALF2, MRPS30, MRPL55, CDC50B, PCSK7, STX17, RP2, MCAM, SRCIN1, NCEH1, HACL1, ASPH, FAABTP, MRPL47, VTI1B,
BFAR, PIEZO1, LFNG, PSEN1, SLC43A2, ODR4, CEACAM5, MACO1, FAM193B, PLPP3, KIF24, COQ7, SLC27A1, PEX11A, MRPS25, BST2, CANX, HLA-F, SIX1, ZNRF1, ITGA6, HTRA1, LTBR, JAK1, LSR,
CORO2A, PRDX4, CDC6, EMC4, VAPA, GNAZ, GOLPH3, LRP11, LRRC8B, ERG28, TMEM26, UBE2J2, NEU3, CRTAP, CTNNB1, BTBD9, IFITM10, DAD1, PCDHAC2, MRPL11, PLEKHN1, MRPS27, RAB5C, TMEM40, FAM161A,
PGAP6, TMUB1, ANO6, UBTD2, ZBTB39, DHRS7, SQSTM1, ORAI2, EMC6, HACD3, FNDC3A, PEX11B, VWA7, VPS13B, METTL9, DHRS13, MET, TMEM147, N4BP3, TAP1, ABCC1, SCN1B, ADGRA3, FADS3, GALNT12,
CLDN9, EFR3B, SLC16A7, PRR11, GRN, PPP1R16A, VMA21, LYN, SPRY4, DERL2, ENPP1, TFPI, SNN, POSTN, RAP1B, LMBR1, CSNK1G3, GPER1, EDEM1, CSNK1G2, SCAP, REEP3, COLGALT2, WDR90, AGPAT2,
TMEM185B, PLEKHB2, SMPD1, RGMB, PLSCR1, RALA, MYADM, HACD2, ADGRG1, SCNN1A, PLXND1, LHFPL2, ATP6V1F, EPHB4, UBE2J1, CLMB, CDC42EP1, KCNK2, ALG5, TTLL4, MPRIP, ARHGEF40, GNA14, THAP10, LRRC8E,
SLC1A2, SLC35E3, PODXL2, OGDHL, SLC27A4, ALDH3B1, PXDN, CD36, PLEKHG6, TMEM154, PRKCH, AP2A2, ARRDC2, UBL3, PLCD1, EFR3A, RNF223, VAPB, FAAH, HSD3B7, SLC9A2, SPCS2, FGFR4, TMEM164, PROM2,
ABCC4, PBXIP1, TMEM97, OSTM1, DOLPP1, SSH1, DNAJB9, DAAM1, COL6A1, RAB36, IGF1R, PLXNA1, COL2A1, TMEM67, EHHADH, PTK7, SPNS2, RAB8B, REEP6, ADIPOR1, LGALS3BP, LPCAT4, CELSR1, OS9, GDE1,
SLC35D1, ENTREP1, SIRPA, CROT, NSUN4, ANO8, HLA-C, AKAP11, DISP1, KITLG, TMEM238, CYSTM1, MINPP1, PRICKLE2, TBL2, CYP1B1, LAMA5, SLC12A7, ABHD2, PAQR7, TACSTD2, INPP5A, CFHR2, UNC5B, ATP6AP1,
MRPL46, LRRC24, SLC35A3, GRAMD2B, SLC39A14, RHOF, SYNPO, PPP1R15B, SUCO, TMEM117, ASPHD1, ESAM, TENM4, B3GALNT2, RELT, ATF6, LPGAT1, SLC44A1, EPHA6, PIGK, MRPL9, ATRN, NFE2L3, TMEM178B, MOSPD1,
NPNT, PCDHGB4, RAB7A, SLC46A1, PAQR8, SMIM22, ERLEC1, EPHA3, OGFOD3, FICD, TRAM1, LRIG1, CCDC15, KANK2, TAP2, INF2, TSKU, CREB3L2, ELOVL1, RPS27L, ATP6AP2, MRPL13, CCDC34, SPCS3, SRPRB,
POR, PIGL, CTSF, MICA, FBXL20, NIPAL2, CD164, DAP3, GBA2, PLPP6, EXT1, NETO2, TMEM39A, CYP51A1, TAPBPL, SLC12A5, CD9, SEC22C, SVIP, CAPN5, PCDH10, LAMA3, CTDSPL, CHP1, CXCL16,
CAMLG, PTPRS, PCDHA13, SRC, PHTF2, CNNM3, CEMIP, VPS13A, ITGAV, USP31, FLVCR1, SLC39A10, RPS27, GNA12, DDOST, TNFRSF10A, GNAQ, INVS, ABHD5, CYP2R1, DCBLD2, EFNA1, PLD2, ATP1B3, SYT12,
TMEM94, OSMR, GRSF1, TMEM259, RAP2B, LPCAT1, ACOT8, BSCL2, C6orf120, TOP3A, ZDHHC5, CMTM6, GNAI3, TOR1A, PCDHGB7, LRRC8D, RDH14, SEC62, PRAF2, SIAE, GDPD3, CHID1, MRPS6, SLC30A1, TSPAN15,
UPK1A, FZD4, FMNL2, POMT1, TOR2A, HCK, INSR, RHBDF1, DPY19L1, LRRC59, SLITRK6, G6PC3, UFL1, WWOX, PAG1, EPHA1, RFTN1, ABHD16A, PIGG, ZNF322, SGPP1, L1CAM, FDFT1, CDH3, GNAO1,
FADS1, PCNX1, ERBB3, MRPS12, CALCR, C1orf159, RHOB, BNIP1, TENT2, NPTN, IFNGR1, PTRH2, ATP13A1, VKORC1L1, ERBB4, BMP5, SYTL4, C11orf52, NT5E, PEX6, TYK2, CD46, EFNB2, FLVCR2, NHSL2,
RETREG1, TGFB1, SAYSD1, ATP1A2, JAGN1, GPC4, RHOBTB3, UGT1A6, ACVR2A, PKMYT1, GGT7, NUS1, SNX19, EFNB3, ITGA5, RTN2, RHOQ, MYO1D, TMTC4, PCDHB13, HINT3, ZDHHC24, ICMT, FAT1, BCAP31,
APH1A, GNB2, SREBF1, CEPT1, ZDHHC16, LITAF, STX11, SPECC1, PTPRU, MARCHF7, PGAP1, CERS6, SDF2L1, UBAC2, NRP1, DNAJC3, ADAM10, CERS2, GET1, IGFBP6, USE1, HERPUD1, CES2, CEP57, JKAMP,
SLC41A3, PGCKA1, MRPL53, MTUS1, ARHGAP32, CCNY, TMEM128, IL17RA, HMOX1, ERBB2, MRPL16, DUSP22, RAI14, SAXO6, EMC7, TMEM161B, GNB1, HSPG2, PIGN, MTCL1, PIGB, SLC22A5, FAM171B, UFSP2, GPR143,
PIP5K1C, PGAP3, IL27RA, ATP2A2, COXFA4L3, PLK2, AMIGO1, NFE2L1, SLC24A1, DHRS3, KDF1, F13A1, ABCG1, CLN5, ERO1B, NUCB1, TMX1, CXADR, PRR7, HOXB7, RAB5B, LGALS8, TP53I13, ANGPTL4, ATF6B,
CNIH4, TMTC3, RAMP3, BLTP1, F2RL1, NAPEPLD, TMC7, FAM241A, ELMOD2, BRI3BP, CD99, GADD45GIP1, ERN1, HMGCR, ATP2B2, ARL6IP5, GPR19, ELFN1, TNFRSF12A, CLN8, TXNDC11, PCDHB11, P2RY2, CNIH1, MRPL54,
CD58, TGFBR2, ANKRD22, TMEM161A, SEL1L, CELSR2, MMP15, TMPRSS4, EPHA7, PTPN1, AAAS, RTN4RL1, LRRC26, ZW10, GALNT18, TNFRSF18, TTC7A, ATL2, CREB3L4, TOR1AIP2, GRAMD1A, PTPN13, PAOX, BTBD6, COL18A1,
MBTPS1, ANTXR1, CILP2, GNA13, SCP2, TMT1B, TLCD1, STS, ANKRD13C, AIFM2, GPAT3, RSPRY1, SLC33A2, FAM20B, GFRA1, RAB18, POGLUT1, GPAA1, ADCY9, PARP16, PUSL1, AP2B1, PXYLP1, SDK2, EPB41L5,
IL6ST, UNC93B1, TNFRSF10B, TSPAN31, FAM8A1, RPL23, ARHGAP39, AUP1, DHRS1, TGM1, GNAI2, JAG1, VAMP1, PIGH, PTP4A3, PANX1, ZNF226, TMEM38A, ATP2B1, IGSF1, NPY1R, NXPE3, TOR1B, POC1B, ST3GAL5,
C1QL1, PIGP, GORASP1, RASEF, PIGO, LSG1, LRP6, SLC39A7, ESYT1, PKD2, TMEM214, WFS1, ALG11, TCTN1, SIPA1L2, GPR37, SYT10, MACF1, RAB24, SLC4A7, SLC29A2, EDEM2, SMPD2, CDCA3, STIM1,
CSPG5, PGRMC1, DHRSX, ACSL1, PRLR, CA12, FN1, DERL1, CHST7, ICAM1, MR1, IL4R, RRBP1, SLC16A2, LPAR2, MMGT1, FBXO27, PECR, WNT4, TMX4, TOR3A, ATP2B4, CNNM4, LAMB1, TEFM,
SMAD6, DGAT2, CD83, CREB3, ARL5A, MGRN1, ITGB2, TMEM68, ZMPSTE24, EPHX1, CELSR3, PGAP2, SLC45A4, AGPAT3, GNG13, GNG12, MUC5AC, EMP2, RND3, STON2, QPCTL, VASN, MME, PCDHB10, GAS2L3,
APOC1, CYBC1, SLC12A2, DHCR24, PCNX3, MARVELD3, LRP12, S1PR3, HCN2, TRUB2, STEAP3, FNDC10, KRT9, ANKIB1, CYP4F11, HM13, PRSS23, LRRC8C, SLC16A14, KIF26A, DSC1, CERS1, RRAGA, ZNF350, FZD7,
PNKD, IRX4, PTDSS2, PLXNA3, ITPR3, PON2, LSS, EI24, TULP3, LRCH1, KCNN4, MRPL27, TMBIM6, POMK, EGFR, RGPD3, CCN1, ELOVL5, EVA1B, EBP, SLC22A23, SLC29A1, MBLAC2, TMC6, MYORG,
CEMIP2, POFUT4, TMPPE, EXT2, DOCK7, ARF6, JPH1, CEP70, LRRC3, ALG6, BMP7, HMCN1, TMEM132A, UBE2G2, LRIG2, CRELD1, IGSF3, DPP4, RHBDF2, BNIP3, NUDT13, ADAM9, ZNF93, RNF24, CEP120,
FIGN, SYTL5, TMEM222, GNA11, MKS1, METTL8, SSR3, CRACR2B, DAGLA, ASAH1, FARP1, CLSTN3, CYBA, PHYH, F11R, ELFN2, SIL1, VANGL1, RDH11, CTDSP2, CPM, PLXNB1, ITPR2, AMIGO2, TRAK1,
ALG14, MRPL23, PI4KA, OLFML2A, FANCM, LMBR1L, GRK6, ANO10, BPIFB1, CRIM1, LAMB3, SPCS1, DEGS2, FZD5, CTNNA1, GNG10, SLC35H1, HSD17B11, USP20, KRTCAP3, OXTR, IGFBP3, SEMA3B, DNAJB12, TMEM53,
PEX14, UGGT1, NOMO1, LPCAT2, EPHX4, PKN3, HPSE, CACNG4, RETREG2, ENKD1, ORMDL2, RAB23, CD164L2, ACBD4, TMEM187, FKBP10, PREB, ALCAM, DSCAM, REEP4, ARID5B, ILDR1, DGCR2, TP53I11, TSPAN9,
TLCD3A, DECR2, TRPM4, SLC48A1, COL6A2, PTPRG, HSD17B12, LONP2, SEC22A, ERLIN1, PKP3, TMEM129, RAB26, THEM6, B3GLCT, OSTC, TAPT1, SLC66A2, SPRED2, MRPS24, DENND2D, P4HA1, PANX2, CISD2, ST7,
SDC3, CYP1A1, TESK1, FMNL1, ATP1B1, ZNF471, CACHD1, STX18, PDE3B, TFB1M, RGS17, SLC44A2, DEPDC1, DOCK10, LLGL2, BASP1, TUSC3, UGGT2, GTPBP10, GOLGA7, RNF145, PIGA, ITPRID2, SEC11A, ARHGEF39,
SMPDL3B, MRPL39, RHBDD1, IGFBP4, HSD17B13, HLA-DQB1, SLC26A11, CERS5, SCARB1, TSPAN17, VMA22, TLL2, UPK1B, CD151, KRTCAP2, APMAP, TYSND1, KTN1, SPEG, THBD, RAB5IF, DPAGT1, PEX10, MST1R, SEMA7A,
VEGFB, MPZL3, EPB41L4B, MRPL32, ZDHHC20, MYO5C, HACL2, GNPAT, CDKAL1, GNAS, MGST1, PNPLA6, CDC50A, SLC38A2, RETSAT, CBARP, ABHD6, OGDH, ERMP1, TTC7B, DOCK8, SLC14A1, IKBIP, CIB1, TRPV3,
SLC16A6, PCDHA6, CDS2, GPR39, NPDC1, ITPR1, PCSK2, CADM1, SEC63, LRP5, FRS2, TRPV4, MLEC, DHCR7, KGD4, CLDN23, RTN4RL2, HDAC11, SDK1, PCYOX1, ADPGK, POMT2, GOLGA1, SLC27A2, SLC19A2,
ABHD12, ORAI1, C18orf32, RAB22A, SMG6, ITGB5, MRPS23, ADAM15, ABHD17A, RPN1, TMEM208, NHSL3, CACNA2D2, RCN2, PEMT, INSIG1, FLRT3, RAB8A, IGSF9, STRADB, SLC1A3, EMC10, AP2M1, RAB3A, SLC4A2,
VMP1, RAB10, B3GALT4, ABCC3, OSBPL5, TPP1, MRPL22, HLA-A, GTPBP2, PCDHGB1, C12orf75, SLC33A1, MRPS15, DGKE, FHDC1, DLAT, PLXNB2, SPON1, RAB29, ARV1, PLEK, RCE1, RAP2C, NOTCH1, CHPF2,
CYP20A1, C6orf141, CDON, COQ5, CNNM2, INSIG2, PPM1K, SREBF2, NHS, GGCX, TENT4A, PLOD1, C6orf89, MRPL52, AREL1, SEMA4D, DPM3, MCF2L, RESF1, USP43, RNF139, CXCR4, PRRT3, NFXL1, ZDHHC14,
GNPTG, ARL15, RAP2A, DENND2C, CHIC2, EDEM3, DOCK9, SLC7A5, NAAA, MRPL44, TCTN3, CD99L2, MICAL2, TRAM2, CLDN3, ADGRE5, ABCD3, WNT7B, ENTPD5, SLC7A11, ACBD5, RNF170, CALHM2, MRPL3, THSD4,
POC1A, ELOVL2, ACE2, SLC2A12, RAPGEFL1, SUSD1, FRAS1, CLCC1, IFI30, TREX1, CRLF1, MRPS33, MTERF1, CD55, TRIQK, COLGALT1, PEX13, IFNGR2, KIAA1549, ANKEF1, RDH16, RINT1, ABCD1, ARHGAP11A, CGREF1,
ARL4A, GSTK1, ARHGEF17, TMEM39B, SCD5, PPIB, LMF1, AIG1, ATP6V0A4, MPPE1, DPM1, ENTPD3, SYVN1, ENTPD7, PTCD3, KLRG2, NBAS, AP2S1, GPR68, ARSG, RAB3B, TAPBP, PTPRE, SLC39A11, MTRFR,
EME2, SPRING1, AURKAIP1, PITPNM2, PCDHA11, MOSPD2, CHPT1, DNAJC14, HMOX2, CYP2S1, A4GALT, PCDHB14, MRPL45, PLCD3, DEPDC1B, LNPK, VEZT, SURF4, TLR2, XPR1, IFNAR2, GRAMD4, LRFN1, RNF26, VGF,
KREMEN2, ECT2, FAR1, GALC, ADGRF4, TMBIM1, SLC22A4, SEMA5A, SNX13, BRD10, FOXRED2, NOMO2, MRPL41, TMEM62, BRINP3, RAB13, PIGQ, SGPL1, MRPS31, EFNB1, FYN, PCDHB3, IGFBP2, NET1, GAL,
SACK1G, ZNF587, LTAP1, DCUN1D3, OCLN, NTN1, SH3BP4, NTN4, FASTKD3, CLPTM1, XXYLT1, CCN5, HRAS, IFNAR1, MIA3, BBC3, FRMD8, CTDSP1, ACSL3, SYTL1, TMEM107, UNC5C, SLC36A4, CHRNA5, FAF2,
AGR2, PTPRA, NF2, NIPAL3, OSBPL9, CCPG1, EMC3, B9D2, MRPL15, AMFR, RABL3, PRXL2A, LARP4, MAP3K11, DNAJC1, PLCH1, TMEM109, FAM234A, PIGX, TMEM135, CD47, RNF121, JAG2, FAS, DHRS7B,
ITGA3, GNG7, PLAU, NBR1, MAP6D1, IL17RB, FZD6, TMEM245, GPC6, ABCC5, SAMD8, TMEM64, TACC1, MEGF8, PTDSS1, DOCK6, SLC8A1, PALS1, KLHDC8B, SCD, COQ3, RTN4R, PEX26, LRRC75A, SNX14,
SLC27A3, ARHGAP36, WLS, BMPR2, SLC6A9, ADCY6, DGAT1, PCDHGC3, HSD17B4, TGFBR1, PITPNM3, NIPA1, ALG12, SDC2, LRRC8A, SRPRA, LAMC2, LYPD3, MRM3, NKD2, GNB4, SNX11, TMEM184A, TMCO1, TRIM4,
MANSC1, TMEM237, ADCY5, SLC67A2, CDH1, ERV3-1, C1QTNF6, SLC16A1, STX2, ENTPD2, TPBG, RET, DHX30, CYB5A, SNAP23, TMED5, ZBED5, GDPD1, ACOX3, NOA1, ATP11C, EFNA3, PIP5K1A, SARAF, TMX3,
SLC26A6, CCDC167, SDF4, FLOT1, FRMD5, SC5D, FAM241B, PXMP2, TRIP11, CEP350, SLC67A1, STT3A, ANKRD46, OTULINL, CNNM1, KDELR1, ERGIC1, TMEM131, DHDDS, DPY19L4, SLC26A2, POLRMT, SLC2A1, CTDNEP1, CTNNAL1,
DNAJC25, CYB5R3, SLC31A1, EMC8, MBOAT2, XBP1, SCFD2, MARCHF9, BTN2A1, NUCB2, MRPL43, SLC39A6, OSBPL8, SLC9A1, PIGT, RITA1, PDE8A, MELTF, ZDHHC6, CDIPT, ACVR2B, ADCY1, ERP44, SEMA3D, TTC31,
NLGN2, CERK, LIPA, SIPA1L1, ESYT2, RPL38, DPY19L3, TMEM101, FLRT1, NAT14, ATP1A1, CLINT1, MOSPD3, MUC5B, IER3, CSNK1E, MBOAT1, GPLD1, ERLIN2, BMP1, TCF25, P4HA2, HLA-E, ACOX1, KIF14,
XK, SLC25A17, RAB20, MSN, IGSF8, TMEM41A, TMEM256-PLSCR3, BMPR1A, GNG4, SHISA4, TMEM79, PLBD2, TOP1MT, AKAP5, GRTP1, EFNA5, CHMP6, MPZL2, SLIT2, RAB21, PCSK6, MARVELD2, GFRA2, OSBPL10, SLMAP,
CDS1, PLAUR, FRMD3, ACAA1, RNF149, TRIM27, SDC1, MOB4, FAT4, SSR4, CNKSR3, EPCAM, LRIG3, STMN4, TRPM7, CCNYL1, CSNK1A1, KDSR, ARLN, SSR1, RAB3D, GNAI1, RRAS2, MRPL19, ASIC1,
FZD2, EIF2AK3, SGSH, CLSTN2, VRK2, LMLN, DDX28, HYCC1, FREM2, CALR3, TMUB2, EFHD1, SELENOS, ATP2A3, MSMO1, PCED1B, MRPL50, ITGB1, BLTP2, TFF1, CAT, PATJ, POMGNT2, CCDC47, ADIPOR2,
MATN3, SLC20A1, RHBDD2, TIPE1, NINJ1, POFUT2, C1orf210, RHOG
